VRN1 (AT3G18990) (part 2 of 2)
Arabidopsis thaliana, AGRIS AtRegNet

DAP-seq targets, PMID 27203113, continued:
AT3G31314, GDU4, AT3G52527, ABCG40, PUM3, AT1G54820, AT1G36710, PEN1, AT1G49440, AT3G30455, GF14 PHI, AT2G02160, AT5G43530, AT1G33220, AT5G11940, AT5G19257, AT3G60680, AT3G46260, AT5G54050, AT1G73350, AT4G13885, AT5G32621, AT4G34220, AT5G40450, ERDL6,
AT1G32710, AT3G62988, PKp3, AT2G42110, AT1G73130, AT5G35200, AT1G10820, AT3G60960, AT2G18110, ATK3, PRS2, AT2G15765, AT3G55490, AT4G16215, AT3G23245, HCF173, AT1G47705, AT4G02010, DGK1, AT4G04760, NAC010, EDA11, AT1G58320, AT2G13469, AT5G35580,
NCED3, AT1G19680, AT3G28350, AT2G40200, AT2G07580, AT1G35614, AT2G32291, AGG3, HSP101, AT3G21465, NAC016, AT2G30695, AT1G05380, AT4G26650, AT1G62045, AT2G16620, MYB28, SK9, AT3G59640, MYB47, AT2G05645, IAA7, AT5G54145, AT5G38180, AT1G16600,
AT2G04036, AT1G49360, AT1G05170, AT3G59620, CDF3, SARK, AT1G24938, AT1G23074, IAA20, CESA6, AT1G31050, AT1G18850, VIN3, AT5G34686, AAO3, GSTU8, PKS1, AT1G60110, AT2G37750, AT5G56440, AT3G51660, AT1G34500, AT2G22280, MCD1, SYP124,
AT2G21655, AT5G28180, AT1G79640, AT4G00920, EDS5, SDG14, AT4G26370, AT2G34000, AT3G01380, AT2G28060, AT4G21213, AT3G33076, TRM28, IRE1A, AT5G50120, AT1G44030, AT2G44330, MAN5, A/N-InvC, GER3, AT4G08953, AT5G62460, AT5G27860, AT2G44010, AT2G20070,
AT1G78355, AT3G30383, AT5G42670, SWEET12, AT3G17110, COR413IM1, AT1G67280, RBL2, CKB4, ATA27, AT4G10030, AT4G17910, AGL46, VAMP724, DEAR3, AT5G58880, AT1G31900, AOC3, AT3G42883, AT3G42047, ASL5, NRAMP3, AT3G01720, AT1G66475, POL,
AT5G39730, PFA-DSP2, CAD9, FHY3, ALDH5F1, AT4G12650, LAC16, AT3G28480, AT2G24530, AT1G73200, BGLU21, FMO GS-OX2, AT4G19140, AT3G52765, AT3G29120, AT1G30130, ATL8, RSZ22, AT5G45660, AT3G46800, TED3, AVA-P2, TOM20-1, AT3G55430, AT4G12790,
AT1G66460, AT1G68552, AT4G37608, MIR157b, AT3G58360, AT2G46560, AT2G05130, AT5G32410, AT1G06170, AT5G26360, GLK2, FLA18, AT1G79100, AT4G21745, AT1G04570, AT5G26270, AT1G50040, PROPEP1, CKX3, AT2G34700, AT3G61118, LYK3, AT5G50070, MYB30, AT4G08780,
p24delta5, AT5G26617, FRO7, AT1G77960, GRP3S, AT4G24780, SIB2, GSL09, AT3G27415, AT1G68680, AT5G01010, AT1G07380, NUDX13, AT5G46620, CYP705A18, AT4G08869, ATCHR12, AT4G08949, AT3G48540, AT5G62650, AT4G08485, FLA5, RKP, PHYA, MYB52,
AT2G02720, CYP79C1, SAG21, AT1G80430, BRC1, SGT1B, AT1G73602, AT4G21360, AT3G42690, AT3G03980, AT1G65550, AT1G26940, AT4G26040, A/N-InvF, AT5G66270, AT4G33870, AT4G04601, AT4G12423, AT2G13400, AT3G59070, NF-YB10, ABCB19, ENT4, CSLA07, AT5G44568,
AT1G30940, AT5G48412, AT5G54560, WRKY48, AT4G09313, AT2G18830, AT5G36935, AT2G39620, AT1G77090, CSR1, CYP89A5, XPO1B, AT3G61950, RH8, AT2G31700, AT1G36790, AT3G29152, AT1G74088, AT1G52370, CYP71A27, MYB118, AT1G20820, AT3G05675, AT5G66310, NHL12,
AT1G21326, CYP71B14, AT1G11572, AT5G35230, MIR158b, MIR172b, ANT1, MUG7, TAF2, AT4G24810, AT2G44290, AT2G11005, AT3G59765, RR1, AT5G25400, AT3G11591, RMA2, AT2G45180, ADS1, AT1G28120, AT5G41505, AT1G17330, AT5G26680, TLP11, AT3G42310,
AT1G76610, AT3G58060, PIL5, AT1G62550, ML5, AT2G10290, AT2G18490, CYTC-2, HK1, AT2G39750, AT1G73600, AT2G38260, AT1G77610, AT5G48590, AT1G73210, AT2G01990, GAS41, AT5G26630, TUA1, AT2G15420, AT1G53690, NRPB3, AT3G25970, RGE1, SPY,
AT5G37790, AT5G48280, AT5G32594, AT1G36105, AT4G28940, AT1G79510, AT3G26370, AT2G34670, AT5G17540, SFP2, SCRL19, AT4G17420, AGP40, BAT1, ACA10, AT4G30470, AT3G19100, AT1G14890, AT3G46480, TPS03, PFN2, AT4G03570, AT3G51410, ABI1, AT1G32740,
AT3G46910, NCED2, SHM1, AT3G07010, emb2386, AT1G09665, M10, EBF2, AT3G30843, AT5G41140, AT1G26620, ATGA2OX1, TPR13, AT1G42440, AT5G19172, AT3G26110, NAC005, AT1G34530, BAM6, AT4G08692, RSZ22a, ARCK1, AT5G28700, TET15, AT2G35090,
AT1G09050, AT3G43970, AT5G28262, LBD39, AT5G34900, HSP60, AT2G45870, PEN2, AT5G04960, AT3G02360, AT5G30218, AT3G58410, AT2G05950, HON4, GDH2, SESA4, CLC-C, AT5G46510, LOX4, AT1G55340, AT5G18030, AT3G24255, AT3G22104, AT5G19480, LATE,
AT4G03950, AT1G72890, AT1G62310, AT1G78820, J3, AT5G05310, AT1G52050, GRF1, AT1G77330, emb1473, LINC3, AT3G52360, NTM1, ABCG21, AT1G01830, AT2G04190, ARFB1C, CYP86C2, scpl40, MIR394a, ADT4, AT5G64395, MYA2, AT1G66360, TXND9,
AT1G63100, AT1G60120, AT3G62630, CYP71B23, AT1G27190, AT4G33420, MHK, MYB79, AT1G47606, AT1G44707, AT2G47740, AT2G05750, AT2G28710, AT2G24950, SCPL27, AT2G03360, AT3G23510, AT2G41930, AT4G20820, AT1G36660, AT4G22490, AT2G19380, AT5G27885, AT5G29015, LYC,
MIR859, AT4G22800, NRPA1, AT1G52990, AT1G01250, AT3G07460, AT1G66852, AT1G04390, AT2G04310, AT3G30730, HB-8, IDD12, SMAP1, ZAP1, AT5G31752, AT1G65830, AT4G01575, AGL54, TRN1, AT2G19210, AT1G69840, bHLH093, GSTU23, AT2G25150, AT3G57600,
AT1G47530, AT4G20180, CCR3, MEE16, AT5G10370, AT4G18282, AT2G28220, AT4G28088, scpl31, AT5G51570, APG8A, AT5G55770, PARVUS, OPT9, OVA5, AT4G08262, AT1G53625, AT5G09460, AT4G09940, AT3G47030, P4H5, UBP9, SCL1, AT3G55840, AT2G37220,
AT2G40008, AT1G32763, AT5G08090, PGY1, RHC2A, AT3G46960, AT4G37100, AT5G57730, NF-YB3, AT3G11590, AT3G30780, RAP2.6, KCS19, CSLB06, AT5G33436, BSK8, AT2G26690, NSP1, FTA, AT5G51812, AT2G23840, NAC061, AT2G15760, MIR394b, AT1G29660,
AT4G08230, AT2G38500, UBC7, AT5G37795, CYP71B37, AT4G04316, AT4G01020, GBF6, AT5G43420, AT5G59990, 4CL5, SULTR2;1, AT2G02290, AT4G20200, AT5G43260, AT3G20460, CYCT1;1, CYT1, AT5G08240, AT4G13440, AT1G71695, AT3G47170, AT1G21528, MEE59, AT1G63060,
GLY1, AT1G34405, TCH3, AT4G24231, PLPB, IDD14, bZIP6, AT1G75760, AT2G40004, AT3G56060, AT5G61920, AT5G64110, AT3G22070, SCAMP2, ORP2B, AT5G44690, RFL1, RLP20, AT5G35791, AT4G20006, PAO4, AT3G43930, AT5G56520, AT1G52390, AIG2,
XTH32, AT5G39863, PUP11, NST-K1, AT4G00005, AT3G44115, AT2G15830, AT4G08690, AT5G26290, AT1G31274, AT5G12360, AT4G24590, AT4G14650, AT5G01350, AT3G02250, AT1G07660, AT1G27750, AT4G15160, AT1G43777, AT1G53285, SCRL9, AT1G09650, AT1G53600, AT2G10990, AT1G27690,
Hsp81.4, AT2G07270, AT3G55180, CYP735A1, AT5G36160, AT2G06660, AT5G57565, AT5G64870, RAD51B, AGL57, AT2G10340, CLC-A, EARLI1, AHL20, NSP4, AT4G37950, AT2G41790, CYP78A7, AT5G24557, AT3G27290, AT1G03620, HSD6, DWA3, AT1G79630, PRSL1,
AT1G24000, AT5G62580, EXPA15, AT5G26790, AT4G08510, AT5G39330, AT5G15120, ABCG30, AT2G13930, DCL2, KCS2, bZIP23, PIP5K9, AT1G15125, AT5G37970, AT1G48890, AT3G20610, AT5G42310, AT1G41860, AT3G51050, SULTR3;1, AT3G28980, AT1G78840, AT2G41640, AT3G11680,
AT5G43401, FANCM, DXR, AGL34, AT2G39850, AT3G29570, GATA16, AT4G32860, AT2G42365, AT3G28915, AT5G46195, ACO3, AT3G30430, AT2G17610, HMA4, PME61, ATBCAT-5, AGP17, AT4G03063, AT1G52415, ACS, AT5G30532, AT4G34588, AT2G26600, ESR1,
AT1G31258, AT5G47070, AT2G03100, NF-YA4, TUB1, DOT1, AT5G56570, AT3G05727, AT3G57740, AT5G48675, AT4G25315, AT5G11850, AT5G28960, ARAC1, AT3G49900, AT1G51035, AT3G24480, CSLA11, AT2G36680, AT1G06630, CYP702A8, PUM11, AT3G10470, LCR33, AT5G09800,
AT3G14320, AT5G27880, AT4G06752, NRT2.6, AT4G17680, AT2G36280, AT1G53190, CRY3, AT5G61170, AT5G28287, AT4G00955, CYP96A4, RIC6, PGP10, AT2G24170, AT1G22110, AT1G44510, AT1G35690, CTR1, MAF5, AT3G25490, AT3G14172, AGO7, AT3G11380, AT5G18245,
BZS1, AT3G32043, AT5G60760, NEDD1, AT5G18450, AT4G17990, TPS3, NDB4, AT4G33960, AT3G23172, AT1G34660, AT1G06148, VFB3, AT5G05020, P5CS2, AT4G08053, AT3G45190, AT5G06060, AT1G33470, AT4G19240, TPS11, DRNL, BBC1, AT5G58375, DWF1,
AT2G47380, WEB1, ATR2, CCS52A2, AT2G16220, SCAR4, AT2G03970, KUP9, BSK11, AT1G67820, AT1G33000, AT1G61890, AT2G05518, AT1G22440, AT3G14820, AT1G30200, APRL5, PFA-DSP4, AT1G14040, AT1G62650, AT4G06710, AT3G57990, AT1G33200, AT5G14410, AT4G16640,
AT4G33985, AT5G27770, GR-RBP2, AT4G21437, AT1G55260, AGL33, AT3G58080, PAB8, AT1G50590, AT1G35270, SVR1, GLR2, AT4G39190, AGO2, KAN2, UGT73C6, CSLA01, AT4G06637, AT1G51040, CYCD4;1, DES-1-LIKE, GC2, AT3G30400, BGLU42, AT5G66817,
AT3G11325, AT5G35830, AT1G50980, AT5G56710, AT2G28090, MEMB11, AT2G07760, AT5G41030, AT5G04760, AT2G10540, AT3G09550, AT4G00870, AT4G22790, AT1G37113, JAL33, AT3G33555, AT1G72020, AT4G05095, AT2G20670, AT4G12820, MYB86, VGT1, AT3G19550, KIN10, Rap2.6L,
AT2G22720, SOBIR1, AT4G07990, AT1G74470, AT5G48900, LHW, AT4G36370, AT5G34925, AT5G39205, AT1G35350, AT3G07930, AT1G64730, LSF1, AT2G04795, VEL1, AT5G51670, OS9, IQD31, NIA2, AT4G03732, AT2G25280, AT4G13572, AT2G31930, LCR11, AT1G30320,
NAC1, WRKY7, RTNLB3, AT2G39710, AT2G22340, AT2G39960, HEC2, LSP1, AT5G48680, AT5G01170, AT5G05280, ACS3, AT1G78110, AT1G57840, AT1G68040, AT3G28840, SERAT3;2, BGLU17, RR17, AT1G10865, AT1G02540, AT3G27800, AT1G42377, AT3G44450, PLL4,
AT1G06880, AT3G27520, TPPB, AT5G63490, AT2G23700, AT2G13660, AT5G24760, AT3G24130, MES1, AT3G26612, APC2, AT1G10650, AT5G22080, GRXC2, AT2G10550, AT5G30495, AT4G38950, AT4G01670, AT1G42420, SQN, AT3G45120, AT5G28560, AT3G05150, AT2G32150, AT1G35480,
REV, LARP1b, TLP1, AT5G18610, AT2G04580, AT1G23810, AT3G32032, RVE2, AT4G13265, AT3G24640, MC5, AT4G10530, SK1, AT5G25920, AT5G48655, LETM1, AT4G17810, AT4G21215, AT2G26120, AT5G44569, MPK15, AT2G39170, EMB2820, NAC041, AT4G28020,
AT2G44770, AT1G78250, AT4G15820, AT3G53770, AT5G36920, OFP8, IRX14, AT5G34840, AT1G20795, AT4G34730, SBT4.13, AT2G07530, PDLP7, AT1G56030, AT4G19760, TBL22, MYB29, AT2G38380, AT5G03250, TPPI, AT1G18780, AT4G29033, AT2G40460, ELF4-L1, AT5G14035,
CVL1, PAP14, ORS1, AT1G06050, AT1G59790, SAB, AT4G05632, SAHH2, AT5G28894, 2A6, AT4G32785, RCAR3, CIPK16, AT3G13432, AT3G29153, AT2G04675, AT5G34480, AT1G42470, CML23, AT4G23515, LBA1, PSEUDOSRKA, TOR, AT4G24820, AT1G21525,
GNC, AT3G32400, SCRL12, AT5G26590, AT3G20640, AT5G51780, SADHU3-2, AT2G02640, AT3G15720, AT5G37478, DML1, JMJ14, BGAL7, ACR3, AT1G23180, AT2G32710, AT5G29635, FOLK, AT2G03330, AT2G02620, AT1G41827, GMI1, ACC1, AT1G62422, AT1G66800,
IPT7, AT5G35945, AT5G50840, IBR5, LARP1c, AT2G06410, GA2OX5, PRT1, AT2G21520, AT3G08680, AT1G26921, PRXR1, ETT, AT3G24065, AT1G63040, AHP2, AT2G36632, EXO70C1, HAT14, MLO12, AT1G21945, AT2G14880, AT2G29060, AT3G15890, AT5G59930,
RIPK, AT5G25410, RALFL22, AT5G35926, AT1G24147, AT3G59590, NRPD2B, CID9, AT3G46270, AT3G42940, AT5G40040, AT1G26640, AT2G04380, UBP10, GA2OX8, AT2G30940, MIR390a, VAT1, AT5G60966, AT4G08670, AT2G02780, BRL3, WRKY6, AT2G18560, AT1G70280,
ZAC, AT3G45245, HR3, AT5G24320, AT4G40085, AT3G29033, AT2G24440, AT4G14746, AT5G18404, AT5G59350, RABC2A, MEE69, AT5G45440, AT2G23500, EHD1, AT2G40260, AT1G38185, GR-RBP5, AT1G58010, AR401, ARI11, CESA2, AT3G48195, AT1G09010, AT1G30080,
AT1G67325, DFB, TPPH, AT1G04360, LCR47, AT3G54804, AT4G13620, AT4G29950, YLS7, AT2G27500, AT2G06555, BGAL4, AT1G43624, AT3G29779, AT4G31170, UMAMIT17, AT2G24080, AT1G61930, AT5G59662, AT2G42910, LOL1, Hsp70-15, AT3G03670, AT5G55790, IDD5,
PAD3, HAC4, ERD5, AT1G59780, AT2G38390, AT4G29930, AMY2, RGA1, AT1G44920, AT2G36570, CYP707A3, LAC7, PUP18, LCR84, CINV1, AT2G24735, AT2G11820, AT5G59760, AT1G25370, SADHU7-2, AT3G32930, AT4G33780, AT5G58530, SKS1, AT3G29572,
AFB2, AT5G28410, TT7, MYB2, AT1G33550, AUF1, MRH6, AT1G34315, PDIL1-3, MYB11, ARLA1A, IPS1, AT3G01327, AT1G75590, AT5G27160, AT1G23460, AT5G52160, MAPKKK15, CRF6, LCR68, AT5G25240, AT3G13230, AT2G20605, AT4G32600, AT2G15360,
AT5G55980, AT3G05450, AT3G26539, RPK1, AT2G23780, AT1G71691, HDA18, AT4G13580, G6PD6, AT5G39865, AT4G08876, AT2G38100, AT5G35736, AT5G46970, NAC023, AT5G53420, AT4G30970, SOS2, AT2G30160, AT4G25030, AT2G13851, CAD6, AT3G24760, AT2G33707, WOX4,
MIR156a, CBL9, AT5G10130, AT4G07942, AT2G34655, MYB68, AT4G08790, TRM12, ARR4, AT5G07150, AT2G30230, AT2G15325, PGAZAT, AT1G04684, AT3G54366, AS1, MAF4, AT5G44950, ARP6, MYB114, AT2G11626, UMAMIT26, AT3G14395, AT5G34945, PUB8,
AT4G18820, AL2, AT3G13980, SUA, AIRP1, AT4G25610, LAC11, KTI1, CML42, AT5G06980, AT1G51802, AT1G35740, AT3G17480, AT3G05500, SYN2, CYP81F4, AT1G52610, SQP2, SKS6, SERK4, AT3G30849, ABCA2, AT3G45243, FAR4, AT4G37553,
ckl10, BPM1, cwINV4, AT2G26470, AT1G53180, GDU3, AT3G23660, AT4G01460, AT4G28240, ENT6, IREG2, AT2G31490, AT1G66100, SAUR21, AT3G41979, AT3G11310, LUG, AT3G42313, AT2G14080, PAL1, AT3G29431, eEF-1Bb1, EMB3108, AT1G71980, RGF1,
AT3G20350, ATHB13, AT3G30360, AT5G39245, AT4G11950, AOP1, RSH2, CYP51G2, AT1G32000, PAP21, AT2G22805, NUDX1, AT2G27080, PRT6, AT5G26320, MES11, CYP72A14, AT4G35130, AT5G02220, MYB73, AT2G13440, SHA1, AT2G10160, NPU, AT1G09370,
BCA3, CPK16, AT2G31940, AT5G27905, IRX12, AT1G28140, AT5G37017, AT1G09620, AGL90, AT5G61880, AT5G62560, EIL3, CLE42, AT2G24870, AT5G18350, AT1G23070, AT3G23480, ZFP2, NHL25, AT4G10680, TPS8, AT1G48820, PP2-A14, AT2G46670, AT1G09060,
CHIA, AT1G48750, AT5G26280, AT4G19720, AT5G63380, AT3G13990, HA3, AT3G47890, AT1G67900, AT1G78310, AT5G67130, AT1G71710, AT3G20155, AT1G42310, APS2, AT4G19820, AT1G76880, AT3G02500, XRCC4, AT4G25410, FLP, AT1G44770, TOPP2, AT5G62910, AT5G06730,
AT1G34560, DGK4, NAC047, BHLH32, AT1G74120, ABCG18, AT3G28420, AT3G30380, GATA26, AT2G33400, AT1G07930, AT4G00165, AT5G14940, MAF3, AT3G49307, HKL1, AT2G22807, AT1G49090, UPP, AT1G33780, AT2G03130, NRT2.4, ERD1, AT5G27510, AT1G36150,
SLAH4, AT2G42550, IQD16, AT2G38630, AT5G60570, AT5G28610, SAUR23, AT1G63535, GPX2, AT5G35341, AT5G19015, NAC103, AT4G04426, RR22, FY, AT2G14900, VPS28-1, HMA2, BAP1, ELI3-1, NFU2, AT5G53588, scpl2, AT1G43580, AT5G22480,
AT1G27030, AT3G62480, AT3G21680, PPME1, AT3G05860, SNRK2.2, AT4G34170, AT1G63560, AT1G03740, bZIP43, AT2G32520, UGT74F2, AT4G36970, AT2G20298, AT1G28630, GSTF3, AT2G04770, AT5G12440, AT1G79910, POLD4, OPT7, AT4G35720, AT5G09480, AT2G01480, AT1G53290,
AT1G62181, AT5G55900, CHI, AT1G29670, AT3G06520, AT4G34750, TPS10, scpl1, LHT1, AT5G28495, AT1G47885, MC3, AT4G12360, AT1G61670, AT1G10300, AT2G29220, AT2G35613, G-TMT, AT3G01240, AT3G43146, OZF2, SQP1, AT2G12646, CYP724A1, AT1G14930,
AT5G27310, AGC1.5, AT3G44700, AT4G14403, AT1G75620, AT4G23103, AT4G29700, AT3G03590, AT3G12830, AT2G41225, AT4G07515, AT3G61480, AT2G26215, AT2G07250, AT1G61740, AT1G31093, AT2G04540, PERK11, AT4G01140, AT3G53820, AT5G42445, AT2G32240, AT5G03110, CA2, CPK21,
AT1G49690, AT3G52510, AT3G01130, AT2G13116, AT2G33360, AT1G06002, Cand1, bZIP42, AT3G26490, Prx37, CYP722A1, PATL1, AT4G13320, SGF29a, RLP6, AT1G50450, AT5G37150, AT3G44605, AT3G19530, INH3, emb2746, AT4G04693, AT1G33460, AT2G07110, AT2G01600,
AT4G08140, KCS12, YAB5, BARS1, AT1G22720, AT5G01080, AT5G35090, PAPS3, BGLU32, TBL42, AT2G23880, EXL6, AT2G25590, AGL79, AT5G22608, AT1G53030, TSF, AT3G26800, AT1G76470, AT2G15020, SMG7, HCF153, AT3G55070, AT1G34520, AT3G01325,
AT3G43442, ARGAH1, PGI1, AT4G06742, CNGC1, AT2G13980, WOL, PLDDELTA, AT5G12910, AT5G21125, AT5G37475, GATA17, VIT1, FAF1, CDC2, CIB1, FUM2, AT1G66000, GATL4, sks13, AT4G00070, SERAT2;2, AT5G46680, AT1G06370, AGP31,
AT1G32928, SPL2, AT5G60730, ACA2, AT4G10390, EXL4, AT3G47295, AT5G40140, RBP1, NIG1, AT2G23360, AT1G33110, AT3G54100, AT3G20340, AT1G33510, AT1G36185, AT4G06474, ABH1, AT5G42677, PCL1, AT5G47050, NAC100, AT2G10650, AZI1, AT2G34800,
KDTA, LAC8, ACR4, AT5G48980, AT3G10980, AT1G27540, NAC014, AT1G62050, AT2G18938, AT3G45080, AT3G27180, TLP4, AT3G30540, AT5G06043, PP2-B2, AT5G63500, AT1G50050, AT1G65690, AT2G14110, PME31, AT2G21480, AT5G20640, TPI, MAF1, AT5G55110,
AT4G33810, ALG12, AT3G28960, AT1G11100, AT3G04500, SULTR3;4, AT4G16045, TGA10, PPI2, AT2G04470, PTB2, AT3G59480, AT5G08450, SAP130a, AT1G69360, AT2G23690, AT3G50370, ARAB-1, AT1G36040, GA2OX7, PTR1, AT3G26580, AT3G59926, AT5G24990, CHX24,
AT5G16460, HL, HTR11, AT4G14990, AT3G41345, AT1G24440, AT4G28080, AT1G02890, AT1G45163, AT5G36270, GUS3, AT1G65486, AT3G17080, AT3G03550, BRG2, AT1G11590, AT3G43890, AT4G12690, AT5G43755, AGP9, TK1b, AT3G22968, PKR2, CYC3B, AT3G43291,
AT5G23235, CCP1, AT1G76350, AT1G22065, AT3G45800, WRKY71, AT3G13950, AT3G48240, CRK, AT1G33055, AT2G40955, AT5G42895, EMB2756, AT5G57655, HEXO2, TRFL10, AT1G77746, GAMT2, MYB58, AT4G21895, CSLD4, AT5G34960, AT1G18950, AT1G53420, AT1G50325,
AT2G26355, RKF2, LRL2, AT3G11130, EDA31, AT1G22930, AT1G78095, AT3G21710, AT5G10235, EMB3123, AT1G62863, ERF11, AT5G28465, ckl8, REP, AT2G44995, SCPL45, AOP3, AT1G49100, AT4G13490, AT1G22950, AT5G27967, ATSIK, AT1G52696, AT1G21990,
AT2G39860, LINC4, DEL3, LAS, DEAR2, AT4G15970, AT3G15530, AT5G36260, AT1G54120, AT4G08240, AT3G60590, AGL42, AT4G16745, AT1G09160, TBP1, SYTC, CYP71B8, AT5G30269, AT5G09461, AT2G18970, CAT2, AT1G11480, GAMT1, AT5G65480, AT5G02430,
AT3G57980, AT5G46295, AT1G31163, AT5G27480, AT3G48185, RECQI1, AT3G15300, AT5G44574, AT5G52970, AT4G16720, EXGT-A3, AT2G25730, PAB5, AT2G31460, AT1G25240, CDPK2, AT1G51330, ATG18G, YAB3, AT3G55960, LCR34, BBX28, AT3G42270, AT3G29690, UNE1,
AT5G20700, AT1G70944, COBL10, Iqd4, UCC2, AT2G13940, AT5G64780, AT3G25640, SUVH5, AT2G28280, AT5G40605, AT5G28600, AT3G29644, AT1G63855, AT5G38310, AT1G71940, AT1G32337, AT1G47340, BRX, MNP, AT3G45210, AT1G32780, AT5G46120, CXIP2, AT5G44060,
UMAMIT35, TSA1, MYB65, AT1G63206, AT1G31710, TK1a, AT1G69570, ESE3, AT1G28510, HA1, AT1G49560, AT1G53440, AT2G27200, AT3G09280, PLA2A, PAE2, TLP5, GAMMA-TIP, AT5G40316, AT5G44350, AT5G11080, NSH5, ABCG10, AT4G32330, AT5G28690,
WRR4, AT2G05760, PIP1;4, CYP71A13, MLO8, AT2G11980, AT1G72500, AT5G65860, AT3G46700, AT4G31880, AT2G05360, B160, AT3G27540, AT1G07135, MLO2, AT3G12050, AT5G60548, AT4G34540, AT2G40910, AT5G58400, PFA-DSP1, AT5G35732, AT5G19095, GSR2, AT3G15935,
AT3G30183, AT1G18130, AT5G28823, AT1G12620, AT5G04500, AT1G53400, LpxD1, AT1G15490, EIN4, AT1G12570, AT1G65500, AT4G23730, AT1G20670, AT5G38386, AT3G30510, TET4, AT4G08190, AT2G28507, EHD2, SAG13, AT3G07620, AT5G44230, AT4G14251, AT5G05600, AT4G08910,
AT2G24755, AT3G28865, AT1G35790, NAC032, RHS13, AT1G50650, PPCK2, AT2G23110, AT3G28450, AT1G26930, AT1G10660, VIP1, AT4G12530, TUB4, AT3G53075, AT5G42470, AT5G39850, AtATG18a, AT5G47160, ANNAT1, MIOX4, AT5G43196, AT1G54035, MEE11, AT1G64625,
CLE41, AT5G29602, AT3G17580, AT1G44094, SHV2, AT5G54030, AT5G52690, AT2G24690, AT5G66820, ATML1, AT1G35146, MYB34, AT4G09530, GATL10, DTX35, AT3G48200, GLY2, AT1G43897, MIR169g, AT1G68160, AT2G19460, AT1G22890, AT4G33150, BOR4, AT1G05440,
ABCC12, MAM1, ASL15, AT4G20320, BPM3, AT4G07500, AT3G49440, SBT1.3, AT5G60680, PUT4, AT1G64650, AT4G28915, GH9B11, AT3G30778, scpl30, SGP1, AFP2, AT1G08035, CPK24, ARPC1A, AT5G46710, GGP1, PCFS4, AT5G19640, AT4G15450,
AT5G37940, AT3G27610, SYP31, SAP5, AT3G60540, AT2G20993, ABCG39, AT5G49440, AT5G37360, AT5G45240, AT1G66760, AT5G03130, AT5G05070, AT5G16120, MBD8, AT3G30685, AT2G40095, AT1G44641, XTH28, MYB109, MLS, AT5G03970, AT2G28980, AT4G25870, AT5G53270,
AT3G59340, AT1G53380, AT5G49525, AT1G72410, AT3G49220, AT5G15950, AT2G24230, CcdA, CRF11, AT3G43862, AT5G14500, AT2G46550, AT3G21390, AT5G17820, AT5G03590, AT4G12426, AT3G42803, AT2G19200, AT4G28840, AT1G10090, PROT2, AT2G10537, RHM3, AT3G43307, SSL1,
AT1G56145, AT2G05025, AT2G18190, AT5G22560, AT3G05270, AGL23, AT5G35240, MRB1, AVA-P1, AT3G19680, AT5G27370, AT4G15060, BLH4, SAT32, PPOX, CYP71B20, AT3G31960, HHP1, AT4G11200, PDIL2-3, AT3G44640, AT2G41445, ASP2, MKK10, AT5G37175,
AT1G62770, AT4G21500, RECA3, PR5K, AT5G42203, MIR863, AT4G22190, GATA13, AT3G43730, PIS2, AT2G06020, GATA11, WSD1, PMDH1, AT4G00160, AT1G76110, LPA19, AT5G39240, AT1G04555, AT1G34770, AT3G13440, APK3, BRD4, AT2G43310, AT1G33880,
AT1G63730, LCR24, AT1G71828, PHL1, AT5G28463, AT1G03457, AT1G52090, AT5G50040, MYB98, MYB56, AT1G61260, HAI2, ARF22, NFXL1, AT1G66320, AT3G42870, ZIFL2, GLOX1, KUF1, NAC088, AT2G22760, NTT, XTH30, AT3G28430, AT4G29200,
AT5G33404, sks8, AT1G18960, AT1G54610, AT2G12083, AT5G45480, AT2G18670, AT4G14380, AT2G47050, AT3G26590, AT1G68440, AT1G56640, BLI, GRF2, AT2G15345, AT4G03290, AT2G04063, TIC, AT4G25790, AT2G06822, AT1G11150, AT3G54800, AT5G67640, AT5G38005, AT3G44150,
NFD6, SR30, AT3G03770, NIP1;2, AT3G15518, AT4G25040, MSL4, AT5G40490, SAM-2, JRG21, SYP43, AT2G25220, AT1G23710, UGT72B3, SLY2, CDPK9, MIR399b, PA2, AT2G20590, PGSIP4, AT4G07760, AT4G12270, AT5G05050, PnsB2, CHAL,
AT2G16365, AT4G15563, RD21B, OPT2, ARF9, STI, AT5G07490, AT3G42060, AT1G21920, 4CL3, AT5G42825, AT1G45760, AT3G43910, AT1G75720, AT3G50925, AT3G32310, AT4G30825, MTHFR2, AT5G38220, AT3G10116, AT1G40093, AT3G42148, GRP4, AT5G44630, AT1G68470,
AT5G51830, ASP3, HAK5, AT3G30690, AT2G01818, AT3G49810, ACS5, AT3G26440, FPF1, FH19, LCB1, AT1G11660, AT3G22232, AT5G44255, ABAP1, AT5G45275, LOX5, AtSec20, AT4G13170, UMAMIT31, IAR3, PAP8, AT2G35615, AT1G75400, AT2G23950,
CRF10, AAP1, PAP10, SNOR105, AT2G35850, AT5G63100, AT1G14270, GTL1, PYR1, INP1, AT5G45000, CDF1, AT4G10360, NPC4, NIC3, AT1G33680, UXS5, ABCB6, BGAL8, AT2G04090, PAP27, AT5G36937, FAF2, AT3G47410, THAS1,
AT4G00990, AT2G26730, AT5G22990, AUL1, PWD, AT1G20910, AT5G39770, AT5G42760, SP1L3, NAC085, RHA2A, AT3G44704, AT1G54955, CYCT1;4, AT1G35570, CYP71A16, AT1G47830, PMAT1, AT1G48230, AT3G45400, AT5G63087, AT4G07339, ASP4, AT3G06310, CIPK3,
AT1G72141, AT1G47980, CDI, AT5G16590, CPSRP54, TCP5, MP, AT1G14020, CLE19, AT2G01667, AT3G50764, AT1G09920, AT4G24710, AT4G06704, AT3G52740, BAP2, CML11, GulLO7, AT1G27660, RPK2, RL4, AT1G71700, AT3G31401, AT2G42970, HB22,
LCR15, AT2G28750, CYP71B22, AT5G59680, AT4G06736, ASF1B, AT1G64470, SWEET16, AT3G45500, VHA-A3, AT2G36402, NAK, EPF2, AT3G24460, JR1, HDR, AT1G02660, AT4G02930, AT3G47200, PRP40A, AT2G15150, AT2G03750, FAR6, AT2G14990, AT1G47860,
PRR2, AT1G76360, DCP5, DAU2, AT1G20570, SULTR1;1, AT5G53486, AT2G24750, AT1G46192, AT4G34380, MYB14, CLE11, AT5G32470, AT5G20030, AT3G61960, AT4G24630, CYP94C1, PIP3, HIRA, AT1G63210, AT2G25480, AT5G22390, AT5G50111, AT1G76878, AT3G23605,
KNAT6, AT3G17100, AT3G23270, AT2G15930, GATA20, HB4, AT3G59680, AT2G43465, AT2G27680, AT5G32630, AT3G06870, FP3, PSRP6, AT4G29590, MT2A, CHX12, AT3G61827, AT4G04925, LOX6, AT2G27590, AT1G77145, AT1G29470, AT2G06875, BS1, AT1G11362,
AT4G02950, ACR7, AT2G30032, AT1G27671, AT4G04635, AT2G03932, PPC3, SZF1, AIF1, AT5G22550, AT3G43710, AT4G25620, PDF2.5, AT5G22160, SHY2, AT2G07360, BGLU18, AT3G58640, PARP2, AT4G35670, AT1G06360, RPA70B, AT5G52740, AT5G62960, BZO2H3,
AT2G13150, AT2G36040, ACBP5, AT1G42705, ABCG2, AT5G11090, AT4G06477, AT3G43546, AT2G04100, CYP72C1, AT4G14350, AT3G06480, BUD2, AT1G74940, AT5G38200, AT3G18535, ZFP5, CNGC8, AT3G28700, AT1G63200, AT1G63522, AT2G34990, NAC2, sks12, AT5G26300,
AT2G16980, AT4G06641, AT3G13130, AT1G21140, WOX11, AT4G03566, TCX2, DWF4, REV3, AT2G20110, AT2G32280, AT4G08650, WRI1, AT3G11395, AT1G76870, SnRK1.3, AT3G44230, BRL1, TRM34, AT5G42090, AT4G25310, AT3G43575, AUX1, AGL78, AT5G38270,
GA3, CLC-B, FEZ, AT4G39960, AT2G18480, CYP705A5, mSFC1, WRKY17, AT1G27860, AT5G37520, AT3G52105, AT1G19450, NRAMP2, PRK4, SCPL11, MYB120, AT1G57613, AT5G54360, AT5G36080, LUP1, AT2G02880, AT1G17830, DIT2.1, ABCG11, PHB,
AT2G31370, AT3G48460, AT4G19510, AT3G45910, AT2G27060, HSL1, AT1G22767, LRS1, GEM, AT1G36732, GHS1, AT5G37380, SUVH9, AT4G03380, AT4G30170, AT1G59722, AT2G20230, Fes1A, AT3G15470, OFP7, GAD, ALE2, HCF109, AT1G67120, AT1G75730,
RTFL17, AT2G15850, AT5G13590, PANK1, AT3G42810, AT1G25400, AGL36, AT5G21090, AT1G35820, AT1G66855, UBP17, AT1G27560, AT5G54870, AT3G45110, FBH3, AT1G63810, AT5G54865, AT1G73970, AT3G24790, LTP3, AT3G07568, AT1G27240, RAN1, AT4G31960, SHP1,
AT1G44150, AT3G52250, DGD2, AT1G69060, AT4G33070, AT4G03376, AT1G35700, LBO1, AT5G57710, AT1G47380, AT1G33700, AT1G65342, AT3G25630, AT2G03850, YSL7, AT1G43010, AT3G15570, ABCA9, ATM2, MFP2, AT2G39360, MAP65-5, scpl3, AT4G12760, AT5G33330,
AT2G25430, BOP2, AT3G59890, CLE17, AT3G14205, AT5G19920, TPS2, AT2G13142, AT4G13245, AT3G25210, AT1G36880, AT2G02680, AT4G03580, AT2G19970, AT1G60180, AT2G17930, PIRL4, AT5G67620, BFT, AT5G35798, AT1G62870, UMAMIT20, AT5G20840, CYP705A12, AT1G63820,
NF-YB7, AT5G07400, AT4G06510, GPK1, AT5G47420, Hop1, NAP1;3, MLO6, AT5G53410, AUG2, LCR41, AT1G69080, AT2G31920, AT3G53990, PDLP6, AT5G65100, AT2G14605, AT3G43990, LARP1a, AT2G25460, AT4G18540, AT5G42680, AT5G26749, AT2G07700, AT5G54520,
AT5G22270, AT5G35930, WES1, FAB1D, RLP56, AT5G55800, AT1G36770, AT1G54445, AT4G06670, AT2G32360, AT5G61140, BCA6, AT4G18425, AT2G46535, AT2G21640, AT2G14835, PDF1, PUX1, AT3G03855, RRS1, AT2G30120, ALB3, AT1G66180, AT3G48550, AT5G53590,
NF-YA10, CBL10, NERD, AT3G26510, AT3G51950, ATG18H, AT5G46025, AT3G44175, D6PK, COB, STP6, AT4G07733, AT1G02470, AT2G40440, AT3G02860, AT2G27775, AT1G53460, AT4G11210, YLMG1-2, AT1G35640, AT5G30490, NEK3, JAR1, AT3G30852, PAP23,
TCP12, FIS1B, AT1G12930, AT1G48730, AT1G79720, OBP3, SPL7, AT1G71680, AT3G28790, PLAT3, AT3G30122, AT1G12330, AT3G29630, AT4G28706, AT4G10820, PUB26, AT3G59510, AT3G29260, ANAC087, AT3G57160, AXS2, AT1G78470, AT5G28535, AT5G31685, MYB15,
RNR1, AT4G19980, AT2G47280, AT2G17830, AT5G11010
